Organism: Homo sapiens
Source: Gene Ontology annotations
Aspect: biological process
Evidence codes: ISS sequence or structural similarity

Genes annotated directly (2):
- EHMT1 (euchromatic histone lysine methyltransferase 1): involved in, ISS
- PRDM16 (PR/SET domain 16): involved in, ISS

GO term: negative regulation of white fat cell differentiation
Any process that stops, prevents or reduces the frequency, rate or extent of white fat cell differentiation.
Identifier: GO:0160275
Parent terms: is a negative regulation of fat cell differentiation
Regulates: negatively regulates white fat cell differentiation
